# metal ion transmembrane transporter activity

Organism: Homo sapiens
Source: miEAA, miRPathDB GO Molecular function mature

microRNAs (8):
- hsa-miR-4791
- hsa-miR-519e-5p
- hsa-miR-3201
- hsa-miR-196b-5p
- hsa-miR-515-5p
- hsa-miR-451a
- hsa-miR-8088
- hsa-miR-6749-3p
